LZTFL1-related ciliopathy
Homo sapiens, GenCC gene-disease validity submissions

Identifier: MONDO:1040046

Genes (1):
- LZTFL1 (leucine zipper transcription factor like 1): definitive (autosomal recessive, ClinGen) PMID:22072986 PMID:22510444
